Gene list: prenylation
Species: Homo sapiens
Database: Harmonizome dataset GO Biological Process Annotations 2015
Description: The covalent attachment of a prenyl group to a molecule; geranyl, farnesyl, or geranylgeranyl groups may be added. (Gene Ontology, GO_0097354)
Link: http://amigo.geneontology.org/amigo/term/GO:0097354
Set type: biological process

Genes (9):
- CHML (CHM like Rab escort protein)
- CHURC1-FNTB (CHURC1-FNTB readthrough)
- PTAR1 (protein prenyltransferase alpha subunit repeat containing 1)
- RABGGTA (Rab geranylgeranyltransferase subunit alpha)
- PGGT1B (protein geranylgeranyltransferase type I subunit beta)
- AIPL1 (AIP like 1 HSP90 co-chaperone)
- CHM (CHM Rab escort protein)
- FNTA (farnesyltransferase, CAAX box, subunit alpha)
- RABGGTB (Rab geranylgeranyltransferase subunit beta)
